Relations of Homo sapiens CASP8 in curated interaction databases, through Pathway Commons

CASP8 interacts with ACIN1 (BIND) [PMID 16179924]; ADAT2 (BIND) [PMID 15665818]; AGR3 (IntAct/BioGRID) [PMID 25640309]; ANGPTL4 (IntAct/BioGRID) [PMID 25640309, 34591642]; ANKRD13A (BioGRID) [PMID 34839354]; AP1M1 (BioGRID) [PMID 32296183]; APAF1 (BioGRID/HPRD) [PMID 9539746]; APP (IntAct/HPRD) [PMID 10911620, 32814053]; AR (BIND/IntAct/HPRD) [PMID 9535906, 17170703]; ARHGDIA (BioGRID) [PMID 15659383]; ATAD2 (IntAct/BioGRID) [PMID 25640309]; ATG4D (BioGRID) [PMID 19549685]; ATN1 (BIND) [PMID 9535906]; ATP1A3 (IntAct/BioGRID) [PMID 25640309]; AURKB (IntAct) [PMID 34591642]; BAP1 (IntAct/BioGRID) [PMID 25640309]; BAX (BioGRID) [PMID 15254227]; BCAP31 (IntAct/BioGRID/HPRD) [PMID 9334338, 11917123, 15254227, 21183955]; BCL10 (IntAct) [PMID 22267217]; BCL2 (IntAct/BioGRID/HPRD) [PMID 11406564, 16183855]; BCL2L1 (IntAct/DIP/HPRD) [PMID 9027312, 11733517]; BCL2L10 (IntAct/BioGRID) [PMID 25640309]; BECN1 (BioGRID) [PMID 29669822]; BEX1 (IntAct/BioGRID) [PMID 25640309]; BFAR (BioGRID/HPRD) [PMID 10716992].
CASP8 interacts with BID (BioGRID/HPRD) [PMID 9727491, 11832478, 15659383]; BIRC2 (IntAct/BioGRID/HPRD) [PMID 12887920, 15069192, 22274400, 27810922]; BIRC3 (BioGRID/HPRD) [PMID 12887920, 15069192, 27810922]; BIRC6 (BioGRID) [PMID 15507451]; BLID (IntAct/BioGRID) [PMID 25640309]; BLM (IntAct/BioGRID) [PMID 26496610]; BNIP3L (HPRD) [PMID 17245429]; BRD1 (BioGRID) [PMID 32296183]; BRD4 (IntAct) [PMID 22761572]; BTN2A2 (HPRD) [PMID 12107159]; CARD11 (BioGRID) [PMID 18625728]; CARD9 (IntAct) [PMID 22267217]; CASC3 (IntAct/BioGRID) [PMID 25640309]; CASP1 (BioGRID) [PMID 8962078]; CASP10 (IntAct/BioGRID/HPRD) [PMID 8962078, 9325248, 11717445, 11832478, 12198154, 12887920 and 6 more]; CASP14 (BioGRID/HPRD) [PMID 9792675]; CASP2 (BioGRID) [PMID 8962078, 11832478]; CASP3 (IntAct/DIP/BioGRID/HPRD) [PMID 8962078, 11437602, 11832478, 15254227, 18669646]; CASP4 (BioGRID) [PMID 8962078]; CASP6 (BioGRID/HPRD) [PMID 8962078, 11832478, 12232792]; CASP7 (BioGRID) [PMID 8962078, 11832478]; CASP8AP2 (IntAct/BioGRID/HPRD) [PMID 10235259, 11340079, 17245429]; CASP9 (IntAct/BioGRID) [PMID 8962078, 11832478, 23516580]; CCN1 (IntAct) [PMID 34591642]; CCNL1 (BioGRID) [PMID 32296183].
CASP8 interacts with CDH1 (HPRD) [PMID 12189238]; CDH13 (IntAct/BioGRID) [PMID 25640309]; CDK11A (HPRD) [PMID 9632733]; CDK11B (HPRD) [PMID 9632733]; CDKN1B (HPRD) [PMID 11420686]; CEBPB (BioGRID) [PMID 11684016]; CFLAR (BIND/IntAct/DIP/BioGRID/HPRD) [PMID 9208847, 9228018, 9289491, 9325248, 9326610, 11741985 and 19 more]; CHD3 (IntAct/BioGRID/HPRD) [PMID 16169070]; CHERP (IntAct) [PMID 34591642]; CHUK (BioGRID/HPRD) [PMID 11002417]; CLIP3 (BioGRID) [PMID 22297296]; CNBP (IntAct/BioGRID) [PMID 25640309]; COMMD8 (BioGRID) [PMID 35831314]; COPS6 (BioGRID) [PMID 17337451]; CPSF1 (IntAct) [PMID 34591642]; CPSF2 (IntAct) [PMID 34591642]; CRADD (HPRD) [PMID 11002417]; CRYAB (BioGRID) [PMID 23074197]; CTNNB1 (HPRD) [PMID 12189238]; CUL3 (IntAct/BioGRID) [PMID 19427028, 23142077, 25551360, 28574503]; CYLD (BioGRID) [PMID 34853447]; DCAF13 (IntAct) [PMID 34591642]; DDB2 (BioGRID) [PMID 35831314]; DDX47 (IntAct) [PMID 34591642]; DDX49 (IntAct) [PMID 34591642].
CASP8 interacts with DDX5 (IntAct) [PMID 34591642]; DEDD (BioGRID/HPRD) [PMID 9774341, 11965497, 12527898]; DEDD2 (BioGRID) [PMID 11965497, 12527898]; DHX15 (IntAct) [PMID 34591642]; DNAJC7 (BIND) [PMID 16179924]; DNTTIP2 (IntAct) [PMID 34591642]; DYNC1LI1 (BioGRID) [PMID 28718761]; DYNC1LI2 (BioGRID) [PMID 28718761]; EDA2R (IntAct/HPRD) [PMID 15280356]; EIF2AK2 (HPRD) [PMID 11555640]; EPSTI1 (IntAct/BioGRID) [PMID 25640309]; ERLIN2 (BioGRID) [PMID 21343306]; ERRFI1 (IntAct/BioGRID) [PMID 25640309]; EZR (BioGRID) [PMID 15659383]; FADD (BIND/IntAct/DIP/BioGRID/HPRD) [PMID 8681376, 9228018, 9343261, 10894160, 11717445, 12107169 and 58 more]; FAF1 (BioGRID/HPRD) [PMID 12702723, 21282461, 28414080]; FAM120A (IntAct) [PMID 34591642]; FAS (BIND/IntAct/DIP/BioGRID/HPRD) [PMID 9208847, 9325248, 10196099, 11101867, 11717445, 11978827 and 22 more]; FASLG (IntAct/DIP/BioGRID) [PMID 12198154, 12753742, 12887920, 15659383, 16498403, 21803845 and 1 more]; FIS1 (IntAct/BioGRID) [PMID 21183955]; FMR1 (IntAct) [PMID 32814053]; FYN (HPRD) [PMID 10435619]; GLCE (IntAct/BioGRID) [PMID 25640309]; GMEB1 (BioGRID/HPRD) [PMID 16497673, 31046799]; GMNN (IntAct/BioGRID) [PMID 26496610].
CASP8 interacts with GNL3L (IntAct) [PMID 34591642]; GOLGA3 (IntAct) [PMID 34591642]; GREB1 (IntAct/BioGRID) [PMID 25640309]; GRIA1 (HPRD) [PMID 11751897]; GSDMD (BioGRID) [PMID 32597834]; GTF2E2 (IntAct) [PMID 34591642]; GZMB (BioGRID) [PMID 17283187]; H1-2 (IntAct) [PMID 34591642]; H1-5 (IntAct) [PMID 34591642]; HBP1 (IntAct/BioGRID) [PMID 25640309]; HDAC7 (BioGRID) [PMID 18458084]; HECTD3 (BioGRID) [PMID 24287696]; HIP1 (BioGRID/HPRD) [PMID 11788820, 19934260]; HMOX1 (IntAct) [PMID 34591642]; HNRNPU (IntAct) [PMID 34591642]; HSPA5 (IntAct) [PMID 19632185]; HTT (BIND) [PMID 14713958]; IFT57 (BioGRID/HPRD) [PMID 11788820]; IK (IntAct) [PMID 34591642]; IKBKB (BioGRID/HPRD) [PMID 11002417, 35831314]; IKBKG (HPRD) [PMID 16227629]; IL13RA2 (IntAct/BioGRID) [PMID 25640309]; IL1B (BioGRID) [PMID 32597834]; IL24 (IntAct/BioGRID) [PMID 25640309]; ILK (IntAct/HPRD) [PMID 16936772].
CASP8 interacts with IQGAP1 (BIND) [PMID 16179924]; IRF3 (BioGRID) [PMID 35831314]; KARS1 (BIND) [PMID 16179924]; KHDRBS1 (BioGRID) [PMID 21620750]; KLK5 (IntAct/BioGRID) [PMID 25640309]; KLK9 (IntAct/BioGRID) [PMID 25640309]; KRT18 (HPRD) [PMID 10891503]; LILRA2 (HPRD) [PMID 12887920]; LRRK2 (IntAct/BioGRID) [PMID 19176810]; LSG1 (IntAct) [PMID 34591642]; LYPD3 (IntAct/BioGRID) [PMID 25640309]; MALT1 (IntAct) [PMID 22267217]; MAP1LC3A (BioGRID) [PMID 21628531]; MAP1LC3B (IntAct/BioGRID) [PMID 21900206, 30941888]; MAP3K14 (IntAct/BioGRID/HPRD) [PMID 11002417, 12884866]; MAP4K4 (HPRD) [PMID 11002417]; MAP7D1 (IntAct) [PMID 34591642]; MAPK1 (IntAct/BioGRID/HPRD) [PMID 17290218]; MAPK14 (BioGRID) [PMID 14970175]; MAPK3 (IntAct/HPRD) [PMID 17290218]; MAPK8 (BioGRID) [PMID 15659383]; MAPT (BioGRID/HPRD) [PMID 12888622]; MLKL (IntAct/BioGRID) [PMID 26496610]; MORF4L1 (IntAct) [PMID 34591642]; MRPL15 (IntAct) [PMID 34591642].
CASP8 interacts with MRPL40 (IntAct) [PMID 34591642]; MRPL46 (IntAct) [PMID 34591642]; MSN (BioGRID) [PMID 15659383]; MYC (BioGRID) [PMID 29467282]; NCL (IntAct) [PMID 17290218]; NLRC4 (IntAct/BioGRID/HPRD) [PMID 12646168, 20085538, 27974463]; NLRP3 (BioGRID) [PMID 30182366]; NMT1 (IntAct) [PMID 23150525]; NOD1 (BioGRID/HPRD) [PMID 10329646]; NOL3 (BIND/IntAct/BioGRID/HPRD) [PMID 9560245, 15383280, 18245485, 25457551]; NR1H4 (BioGRID/HPRD) [PMID 11733517]; NSD3 (IntAct/BioGRID) [PMID 25640309]; NSUN5 (IntAct) [PMID 34591642]; NUCB1 (IntAct) [PMID 18154733]; NUCB2 (IntAct) [PMID 18154733]; NXF1 (IntAct) [PMID 34591642]; OGT (BioGRID) [PMID 32994395]; OPTN (BioGRID) [PMID 27552911]; OTUD7B (IntAct) [PMID 19427028]; PARK7 (BioGRID) [PMID 21785459]; PARP1 (BioGRID) [PMID 19549685]; PARP10 (IntAct) [PMID 23305266]; PARP2 (HPRD) [PMID 12065591]; PCYT1A (HPRD) [PMID 12052891]; PDIA6 (BioGRID) [PMID 21988832].
CASP8 interacts with PEA15 (BioGRID/HPRD) [PMID 10442631, 10493725]; PHF6 (IntAct) [PMID 34591642]; PIAS1 (BIND/HPRD) [PMID 15782135]; PICALM (HPRD) [PMID 10926122]; PIK3C3 (BioGRID) [PMID 28846113]; PIP5K1A (IntAct) [PMID 34591642]; PKP2 (IntAct) [PMID 34591642]; PLA2G4B (BioGRID) [PMID 9875225]; PLEC (HPRD) [PMID 10891503]; PLEKHA4 (BioGRID) [PMID 31091453]; PLIN4 (BioGRID) [PMID 21988832]; PLK1 (IntAct) [PMID 32814053]; PML (BioGRID) [PMID 31153006]; PPP2CA (BioGRID) [PMID 25551360]; PRDM14 (IntAct/BioGRID) [PMID 25640309]; PRDX6 (BioGRID) [PMID 20829884]; PRKCI (IntAct/BioGRID) [PMID 21988832]; PRKCZ (HPRD) [PMID 11016947]; PRKN (HPRD) [PMID 12692130]; PRSS50 (IntAct/BioGRID) [PMID 25640309]; PSEN1 (HPRD) [PMID 10069390]; PSEN2 (HPRD) [PMID 9990034]; PSMC3IP (IntAct/BioGRID) [PMID 25640309]; PTEN (BioGRID) [PMID 15717329]; PTGS2 (IntAct) [PMID 34591642].
CASP8 interacts with PTPN6 (IntAct) [PMID 18086677]; PYCARD (IntAct/BioGRID/HPRD) [PMID 12646168, 22267217, 30182366, 34825365]; QDPR (IntAct/BioGRID) [PMID 25640309]; RAF1 (IntAct) [PMID 32814053]; RALBP1 (BioGRID/HPRD) [PMID 12887920, 16227629]; RALGDS (BioGRID) [PMID 21525013]; RB1 (BIND/BioGRID/HPRD) [PMID 15735701]; RBM12B (IntAct) [PMID 34591642]; RBM17 (IntAct) [PMID 34591642]; RBM42 (IntAct) [PMID 34591642]; RBM5 (IntAct) [PMID 34591642]; RBM6 (IntAct) [PMID 34591642]; RBMX (IntAct) [PMID 34591642]; RFFL (IntAct) [PMID 15069192]; RHOA (BioGRID) [PMID 15659383]; RIPK1 (IntAct/DIP/BioGRID/HPRD) [PMID 11002417, 12884866, 12887920, 17047155, 18485876, 18570872 and 40 more]; RIPK2 (HPRD) [PMID 9575181]; RIPK3 (IntAct/BioGRID) [PMID 19524512, 19524513, 22864571, 30420664]; RNF31 (BioGRID) [PMID 32122970]; RNF34 (IntAct/BioGRID) [PMID 15069192]; RPL22L1 (IntAct) [PMID 34591642]; RYBP (BioGRID/HPRD) [PMID 11395500, 27989698]; S100A14 (IntAct/BioGRID) [PMID 25640309]; SCGB2A2 (IntAct/BioGRID) [PMID 25640309]; SERPINB5 (IntAct/BioGRID) [PMID 25640309].
CASP8 interacts with SERPINB9 (BioGRID) [PMID 17479112]; SF3B2 (IntAct) [PMID 34591642]; SKP2 (BioGRID) [PMID 32313199]; SLX9 (IntAct) [PMID 34591642]; SMPD1 (IntAct) [PMID 21157428]; SNRPD3 (BioGRID) [PMID 21988832]; SORBS1 (BioGRID) [PMID 12765336]; SOX2 (IntAct/BioGRID) [PMID 25640309]; SPOUT1 (IntAct) [PMID 34591642]; SPP1 (IntAct/DIP) [PMID 19706414]; SQSTM1 (IntAct/BioGRID) [PMID 19427028, 21628531, 24121507, 28574503, 30941888]; SRC (BioGRID) [PMID 18089800, 31286874]; SRF (HPRD) [PMID 11387340]; ST14 (IntAct/BioGRID) [PMID 25640309]; SUMO1 (BIND/HPRD) [PMID 15782135]; SYF2 (BIND) [PMID 16179924]; TFAM (IntAct) [PMID 34591642]; TFB1M (IntAct) [PMID 34591642]; TFCP2 (IntAct/BioGRID/HPRD) [PMID 16169070]; THOC1 (IntAct) [PMID 34591642]; THOC5 (IntAct) [PMID 34591642]; TICAM1 (BioGRID) [PMID 21737330, 33052227]; TLR3 (BioGRID) [PMID 27810922]; TMEM219 (IntAct) [PMID 20353938]; TNF (BioGRID) [PMID 24980434, 32968279].
CASP8 interacts with TNFAIP3 (IntAct/DIP/BioGRID) [PMID 19060883, 20448643, 26437781, 28574503]; TNFRSF10A (IntAct/BioGRID/HPRD) [PMID 9325248, 10894160, 12218097, 15280356, 15388581, 17047155 and 10 more]; TNFRSF10B (IntAct/BioGRID/HPRD) [PMID 9325248, 10894160, 11940602, 12218097, 15388581, 15659383 and 12 more]; TNFRSF1A (IntAct/BioGRID/HPRD) [PMID 12887920, 15659383, 21157428, 21741934]; TNFSF10 (IntAct/DIP/BioGRID) [PMID 10894160, 12198154, 16554480, 16801533, 19427028, 19432816 and 10 more]; TOPORS (IntAct/BioGRID/HPRD) [PMID 17290218]; TP53 (BioGRID) [PMID 17290218]; TRADD (IntAct/BioGRID/HPRD) [PMID 12887920, 17047155, 18776134, 19524513, 29108854, 30561431]; TRAF1 (IntAct/BioGRID/HPRD) [PMID 11098060, 12887920]; TRAF2 (IntAct/BioGRID/HPRD) [PMID 12887920, 16227629, 17047155, 21282461, 22179575, 23142077 and 2 more]; TRAF6 (BioGRID) [PMID 16436380, 16920630, 27810922, 30979779, 35615533]; TRIM28 (BIND/BioGRID) [PMID 16179924, 35044632]; TRIM67 (BioGRID) [PMID 36215168]; TSC22D3 (BioGRID) [PMID 20671745]; U2SURP (IntAct) [PMID 34591642]; UBB (IntAct) [PMID 19427028]; UBC (BioGRID) [PMID 22585859]; UBE2D1 (IntAct) [PMID 19427028]; UBE2L3 (IntAct) [PMID 19427028]; UBE2V1 (IntAct) [PMID 19427028]; UMPS (IntAct/BioGRID) [PMID 25640309]; UNG (IntAct) [PMID 32814053]; USO1 (HPRD) [PMID 12438416]; USP2 (BioGRID) [PMID 22179575]; USP20 (HPRD) [PMID 12527898].
CASP8 interacts with USP27X (BioGRID) [PMID 35044632]; UTP14A (IntAct) [PMID 34591642]; VIM (IntAct/BioGRID/HPRD) [PMID 11423904, 16169070]; VPS33A (IntAct) [PMID 32814053]; VPS45 (IntAct/BioGRID) [PMID 25640309]; XIAP (BioGRID) [PMID 15069192, 23074197]; YBX1 (IntAct/BioGRID) [PMID 25640309]; YES1 (DIP) [PMID 21713032]; ZBP1 (BioGRID) [PMID 36268590]; ZC3H8 (IntAct) [PMID 34591642]; ZNF346 (IntAct) [PMID 34591642]; ZNF707 (BioGRID) [PMID 32296183].
CASP8 is in a complex with BCL10 (CORUM) [PMID 15746428]; BCL2 (CORUM) [PMID 10716992]; BCL2L1 (CORUM) [PMID 9326610]; BFAR (CORUM) [PMID 10716992]; CASP10 (CORUM) [PMID 11717445]; CFLAR (CORUM) [PMID 9326610, 18635548]; CHUK (CORUM) [PMID 15746428]; FADD (IntAct/CORUM) [PMID 9501089, 11717445, 14681455, 15383280, 15746428, 18635548 and 4 more]; FAS (CORUM) [PMID 9501089, 11717445, 15383280, 18635548]; IKBKB (CORUM) [PMID 15746428]; LRRK2 (CORUM) [PMID 19176810]; MALT1 (CORUM) [PMID 15746428]; RIPK1 (IntAct/CORUM) [PMID 14681455, 20038679, 22274400].